Organism: Mus musculus
Source: Alliance of Genome Resources disease annotations
Evidence codes: IEA electronic annotation

Associated genes (2):
- Creb1 (cAMP responsive element binding protein 1): implicated via orthology, IEA based on CREB1 (Hsa)
- Ppargc1a (peroxisome proliferative activated receptor, gamma, coactivator 1 alpha): implicated via orthology, IEA based on PPARGC1A (Hsa)

Disease: malignant fibrous histiocytoma
The most commonly diagnosed soft tissue sarcoma. It is a neoplasm with a fibrohistiocytic appearance found chiefly in later adult life, with peak incidence in the 7th decade.
Identifier: DOID:1907
Synonyms: Fibroxanthosarcoma; malignant fibrohistiocytic tumor; malignant fibrohistiocytic tumors; malignant fibrous histiocytomas; malignant fibroxanthoma; MFH
Parent terms: is a sarcoma; is a histiocytoma; is a undifferentiated sarcoma
